Organism: Arabidopsis thaliana
Source: Gene Ontology annotations
Aspect: biological process
Evidence codes: IMP mutant phenotype

Genes annotated directly (2):
- PUM9 (pumilio 9): acts upstream of or within, IMP PMID:25415980
- HAI2 (highly ABA-induced PP2C protein 2): acts upstream of or within, IMP PMID:23378449

GO term: negative regulation of seed dormancy process
Any process that stops, prevents or reduces the frequency, rate or extent of seed dormancy process.
Identifier: GO:1902039
Synonyms: down regulation of seed dormancy process; down-regulation of seed dormancy process; downregulation of seed dormancy process
Parent terms: is a negative regulation of developmental process; is a negative regulation of multicellular organismal process; is a regulation of seed dormancy process; is a negative regulation of reproductive process
Regulates: negatively regulates seed dormancy process
